microRNA set: CFAP53
Species: Homo sapiens
Database: miEAA, miRTarBase mature

microRNAs (1):
hsa-miR-124-3p
